Organism: Aspergillus nidulans FGSC A4
Source: Gene Ontology annotations
Aspect: molecular function
Evidence codes: IBA biological aspect of ancestor; IDA direct assay; IEA electronic annotation

Genes annotated directly (3):
- camA: enables, IDA PMID:2199442; IBA; IEA
- ANIA_06914 (EF-hand superfamily Ca2+-modulated protein): enables, IBA
- AN0641: enables, IBA

Genes annotated directly: enables, IEA (42):
- ANIA_00267 (putative calmodulin)
- ANIA_03308 (protein amyD)
- ANIA_02056 (CCDC47 family protein)
- ANIA_11163 (uncharacterized protein)
- ANIA_04507 (protein amyC)
- ANIA_03309 (protein amyG)
- cnaB (calcineurin regulatory subunit B)
- ANIA_03402 (protein amyB)
- cch1
- ANIA_06732 (putative cytokinesis EF-hand protein Cdc4)
- ANIA_02173 (calcium-binding mitochondrial carrier protein)
- ANIA_00664 (protein plcA)
- ANIA_02986 (uncharacterized protein)
- ANIA_07707 (alpha-actinin, sarcomeric (f-actin cross linking protein))
- pan1 (actin cytoskeleton-regulatory complex protein PAN1)
- ANIA_01059 (carnitine O-acetyltransferase facC)
- ANIA_00317 (EF hand domain protein)
- gem1 (ERMES complex Ca(2+)-binding regulatory GTPase GEM1)
- ANIA_06324 (protein amyE)
- anxc4 (annexin ANXC4)
- ANIA_03388 (protein amyF)
- ANIA_08288 (SacI domain and endonuclease/exonuclease/phosphatase family protein)
- ANIA_02322 (uncharacterized protein)
- end3 (cytoskeletal adaptor protein SagA)
- ANIA_01359 (protein axl2)
- ANIA_02045 (glycoside hydrolase family 47 protein)
- sac6 (fimbrin)
- ANIA_07500 (NADH-ubiquinone reductase (H(+)-translocating) ndeA)
- treB
- ANIA_07571 (Mechanosensitive ion channel family)
- mns1B
- ANIA_03733 (protein mns1A)
- ANIA_02018 (protein amyA)
- ANIA_03566 (mannosyl-oligosaccharide 1,2-alpha-mannosidase mns1C)
- ANIA_08785 (citrin)
- ANIA_05748 (glycoside hydrolase family 47 protein)
- ANIA_06053 (serine/threonine protein kinase)
- ANIA_01606 (annexin)
- ANIA_02427 (annexin)
- ANIA_00551 (glycoside hydrolase family 47 protein)
- ANIA_05341 (frequenin)
- PSD2

Genes annotated directly: enables, IBA; IEA (5):
- ANIA_00131 (nucleobindin SSP120)
- ANIA_05197 (EF hand domain protein)
- ANIA_08591 (uncharacterized protein)
- cdc31 (centrin)
- clxA (calnexin)

GO term: calcium ion binding
Binding to a calcium ion (Ca2+).
Identifier: GO:0005509
Parent terms: is a metal ion binding
